Organism: Mus musculus
Source: miEAA, miRTarBase mature

microRNAs (10):
- mmu-miR-1195
- mmu-miR-3089-5p
- mmu-miR-3092-3p
- mmu-miR-344d-3p
- mmu-miR-344e-3p
- mmu-miR-3471
- mmu-miR-3961
- mmu-miR-410-3p
- mmu-miR-546
- mmu-miR-679-5p

microRNA set: Slc12a8
